# cellular response to serotonin

Organism: Canis lupus familiaris
Source: Gene Ontology annotations
Aspect: biological process
Evidence codes: IEA electronic annotation

Any process that results in a change in state or activity of a cell (in terms of movement, secretion, enzyme production, gene expression, etc.) as a result of a serotonin stimulus.

Genes annotated directly (1):
- TGM2 (transglutaminase 2): involved in, IEA

Identifier: GO:1904015
Parent terms: is a cellular response to monoamine stimulus; is a cellular response to oxygen-containing compound; is a response to serotonin
